trioxsalen
Homo sapiens, DSigDB

Evidence: text mining of abstracts

Genes named with it (41):
- CDT1 (chromatin licensing and DNA replication factor 1): PMID 22152606, 22068278, 20825689, 23771718, 21300438, 21310534
- CXCR1 (C-X-C motif chemokine receptor 1): PMID 21175172, 21922557, 24046712, 22748707, 24083667
- BBS9 (Bardet-Biedl syndrome 9): PMID 23213695, 24532542, 24218333, 24339424, 21391495, 22167634
- ABCA1 (ATP binding cassette subfamily A member 1): PMID 24177187, 21836061, 21568272, 24321857, 24125472
- RHO (rhodopsin): PMID 22426139, 23333535, 22072423, 23723389, 23404113
- F9 (coagulation factor IX): PMID 23041624, 23041624, 23883809, 23883809, 21228317, 20521843
- TAOK1 (TAO kinase 1): PMID 23318585, 23936779, 24990083, 20880404, 21491909, 24125472
- TNF (tumor necrosis factor): PMID 22277737, 22830536, 22356632, 20536138, 20880404, 24680612
- TUBE1 (tubulin epsilon 1): PMID 21732536, 24761989, 19913079, 24297176, 24858701
- LIPE (lipase E, hormone sensitive type): PMID 21054742, 22228182, 23780585, 20074659, 20669009, 20878204
- TRAPPC9 (trafficking protein particle complex subunit 9): PMID 23082727, 23791639, 24732304, 24096159, 20420886
- PON2 (paraoxonase 2): PMID 24223749, 20850524, 21031320, 22570791, 22570791, 22860094
- IL6 (interleukin 6): PMID 21674788, 24990083, 24398422, 21036898, 22122827, 24225730
- HEBP1 (heme binding protein 1): PMID 22973447, 24225730, 23404113, 24117426, 24316259
- MAPK3 (mitogen-activated protein kinase 3): PMID 22830536, 20346019, 21105579, 21198644, 24718901, 23615401
- PSMA7 (proteasome 20S subunit alpha 7): PMID 22651671, 21157859, 20038133, 21261297, 24189263, 23523259
- ABCG2 (ATP binding cassette subfamily G member 2 (JR blood group)): PMID 19488755, 23635651, 23620484, 24074809, 24457609, 24611483
- KAT5 (lysine acetyltransferase 5): PMID 22387469, 22387469, 22401958, 20850524, 21031320, 23788644
- LCN1 (lipocalin 1): PMID 23538560, 24380750, 20030327, 23647315, 23727863, 23099253
- DHDDS (dehydrodolichyl diphosphate synthase subunit): PMID 20000458, 23082727, 22647222, 20397103, 23051100, 21174057
- CASP3 (caspase 3): PMID 24438098, 24598360, 22944332, 20878204, 22265915, 23930775
- LGALS13 (galectin 13): PMID 21801786, 21801781, 21801791, 21802477, 21802480, 21801793
- OPTN (optineurin): PMID 22398860, 22570791, 24398422, 21533302, 23171455, 24354545
- PRDX2 (peroxiredoxin 2): PMID 20418334, 20843028, 24533264, 23384738, 20694722, 24533275
- ACY1 (aminoacylase 1): PMID 22864426, 22378552, 20490497, 23780585, 23277289, 21204919
- MTOR (mechanistic target of rapamycin kinase): PMID 23839040, 23398394, 22762560, 22214465, 22861825
- NFKBIL1 (NFKB inhibitor like 1): PMID 22077103, 22077103, 22850760, 22850760, 20040338, 23620484
- ATP8A2 (ATPase phospholipid transporting 8A2): PMID 22830536, 22024101, 21178110, 22991039, 24000005, 21932796
- HLP (hyperkeratosis lenticularis perstans): PMID 22342630, 22281720, 21189330, 21193152, 23822632, 21118736
- LDHA (lactate dehydrogenase A): PMID 20850910, 20828887, 24964246, 20452101, 22944332, 21985233
- CYGB (cytoglobin): PMID 24742100, 23597492, 22544261, 21950641, 19931366, 21193152
- DECR1 (2,4-dienoyl-CoA reductase 1): PMID 23852710, 21697090, 22675445, 23828603, 22416037, 23822632
- RNASEH2A (ribonuclease H2 subunit A): PMID 20097193, 20097193, 21056613, 21056613, 23615401, 23615401
- EPHB2 (EPH receptor B2): PMID 20713377, 22944332, 24481680, 23723389, 24321857, 24732433
- HPD (4-hydroxyphenylpyruvate dioxygenase): PMID 21949066, 22515735, 22097770, 21129419, 23116287, 20493693
- TAS2R62P (taste 2 receptor member 62, pseudogene): PMID 20674289, 23729876, 23015271, 21561854, 23867916
- HMOX1 (heme oxygenase 1): PMID 20536138, 20536138, 24225730, 21491909, 24117426, 23261362
- ATP1B1 (ATPase Na+/K+ transporting subunit beta 1): PMID 21911500, 20809656, 22024101, 24858701, 23523950
- AURKB (aurora kinase B): PMID 24900361, 24900361, 21174057, 23226310, 20118535, 23580084
- CYP2C8 (cytochrome P450 family 2 subfamily C member 8): PMID 22281720, 20040338, 21950641, 21847668, 21847668, 21189330
- GYPE (glycophorin E (MNS blood group)): PMID 23313565, 22555810, 22555810, 19794410, 19794410, 19794410
